Set: MTF2
Species: Homo sapiens
Database: Harmonizome dataset Pathway Commons Protein-Protein Interactions
Description: metal response element binding transcription factor 2.  (NCBI Entrez Gene Database, 22823)
Link: http://www.ncbi.nlm.nih.gov/gene/22823
Set type: interacting protein
Association: protein-protein associations from low-throughput or high-throughput protein-protein interaction data
Measurement: association by data aggregation

Genes (23):
- CREB1 (cAMP responsive element binding protein 1)
- ELAVL1 (ELAV like RNA binding protein 1)
- EZH2 (enhancer of zeste 2 polycomb repressive complex 2 subunit)
- GPRASP1 (G protein-coupled receptor associated sorting protein 1)
- GSK3B (glycogen synthase kinase 3 beta)
- H3-3A (H3.3 histone A)
- H3C15 (H3 clustered histone 15)
- H3C2 (H3 clustered histone 2)
- HNF1A (HNF1 homeobox A)
- HNF4A (hepatocyte nuclear factor 4 alpha)
- JARID2 (jumonji and AT-rich interaction domain containing 2)
- KDM1A (lysine demethylase 1A)
- MAX (MYC associated transcriptional regulator X)
- MYC (MYC proto-oncogene, bHLH transcription factor)
- PRKD2 (protein kinase D2)
- PRMT6 (protein arginine methyltransferase 6)
- SMAD3 (SMAD family member 3)
- SUV39H1 (SUV39H1 histone lysine methyltransferase)
- SUV39H2 (SUV39H2 histone lysine methyltransferase)
- SUZ12 (SUZ12 polycomb repressive complex 2 subunit)
- TAF1 (TATA-box binding protein associated factor 1)
- TMED9 (transmembrane p24 trafficking protein 9)
- VOPP1 (VOPP1 WW domain binding protein)
